Organism: Gallus gallus
Source: Gene Ontology annotations
Aspect: cellular component
Evidence codes: IBA biological aspect of ancestor; IEA electronic annotation

Genes annotated directly (3):
- SNRPD3 (small nuclear ribonucleoprotein D3 polypeptide): part of, IBA
- FAM179B (family with sequence similarity 179 member B): part of, IBA
- SNRPC (small nuclear ribonucleoprotein polypeptide C): part of, IEA

GO term: commitment complex
A spliceosomal complex that is formed by association of the U1 snRNP with the 5' splice site of an unspliced intron in an RNA transcript.
Identifier: GO:0000243
Parent terms: is a U2-type spliceosomal complex
